Organism: Homo sapiens
Source: Alliance of Genome Resources disease annotations
Evidence codes: IAGP association of genotype and phenotype

Associated genes (1):
- UFM1 (ubiquitin fold modifier 1): implicated, IAGP

Disease: hypomyelinating leukodystrophy 14
A hypomyelinating leukodystrophy that is characterized by hypotonia, almost complete lack of motor or cognitive skills, and absent language development and that has material basis in homozygous mutation in the UFM1 gene on chromosome 13q13.
Identifier: DOID:0080296
Synonyms: HLD14; UFM1-RELATED CONDITION
Parent terms: is a autosomal recessive disease; is a hypomyelinating leukodystrophy
